PMC3631769-srep01689-s2.xls-S32 HER2 SPL PRM TSS txt-ASAP1 ERBB2
Homo sapiens, Enrichr library Rummagene kinases

Study: PMC3631769
Set type: gene sets mined from supplementary tables of open-access papers
Resource: https://rummagene.com/

Genes (28):
- ATP11B (ATPase phospholipid transporting 11B (putative))
- BABAM2 (BRISC and BRCA1 A complex member 2)
- CCDC107 (coiled-coil domain containing 107)
- DDI2 (DDI proteasomal shuttling factor 2)
- DHX9 (DExH-box helicase 9)
- DICER1 (dicer 1, ribonuclease III)
- DROSHA (drosha ribonuclease III)
- FBXW7 (F-box and WD repeat domain containing 7)
- FCHO2 (FCH and mu domain containing endocytic adaptor 2)
- FRYL (FRY like transcription coactivator)
- GPATCH8 (G-patch domain containing 8)
- IFT54 (intraflagellar transport 54)
- IKBKB (inhibitor of nuclear factor kappa B kinase subunit beta)
- INPP4B (inositol polyphosphate-4-phosphatase type II B)
- LTN1 (listerin E3 ubiquitin protein ligase 1)
- MAMDC2 (MAM domain containing 2)
- MBD5 (methyl-CpG binding domain protein 5)
- NFIB (nuclear factor I B)
- PHF14 (PHD finger protein 14)
- PPP1R12A (protein phosphatase 1 regulatory subunit 12A)
- RC3H2 (ring finger and CCCH-type domains 2)
- SDCCAG8 (SHH signaling and ciliogenesis regulator SDCCAG8)
- SFPQ (splicing factor proline and glutamine rich)
- SORL1 (sortilin related receptor 1)
- TFAP2A (transcription factor AP-2 alpha)
- TRAPPC10 (trafficking protein particle complex subunit 10)
- YBX3 (Y-box binding protein 3)
- ZC3H7A (zinc finger CCCH-type containing 7A)
